Organism: Caenorhabditis elegans
Source: Alliance of Genome Resources curated wild-type expression

Genes expressed here (4):
- fkh-2 (Forkhead box protein fkh-2): (Nematoda Life Stage, in situ reporter) PMID:11044397
- pha-1 (F-box domain-containing protein;FTH domain-containing protein): (Nematoda Life Stage, in situ reporter) PMID:7607088
- pes-1 (Forkhead box protein pes-1): (Nematoda Life Stage, in situ reporter) PMID:8162851
- hlh-1 (Myoblast determination protein 1 homolog): (Nematoda Life Stage, RNA in situ) PMID:7607073

Structure: Dppaa
Embryonic cell of pedigree Dppaa.
Identifier: WBbt:0006704
Parent terms: is a body wall muscle cell from D lineage; is a embryonic cell; is a VLR
